Bacillus amyloliquefaciens: curated Gene Ontology annotations
Source: UniProt-GOA
Evidence codes: EXP inferred from experiment; IDA direct assay; IPI physical interaction; ISS sequence or structural similarity

antibiotic biosynthetic process (biological process, GO:0017000)
- bacA (Prephenate decarboxylase): involved in, ISS
- bacB (H2HPP isomerase): involved in, ISS

fibrinolysis (biological process, GO:0042730)
- apr (Subtilisin BPN'): involved in, IDA PMID:12524032

proteolysis (biological process, GO:0006508)
- apr: involved in, IDA PMID:12524032

L-amino-acid alpha-ligase activity (molecular function, GO:0034026)
- bacD (Alanine--anticapsin ligase): enables, ISS

alpha-amylase activity (molecular function, GO:0004556)
- P00692 (Alpha-amylase): enables, ISS

carboxy-lyase activity (molecular function, GO:0016831)
- bacA: enables, ISS

cobalt ion binding (molecular function, GO:0050897)
- bacB: enables, ISS

intramolecular oxidoreductase activity, transposing C=C bonds (molecular function, GO:0016863)
- bacB: enables, ISS

iron ion binding (molecular function, GO:0005506)
- bacB: enables, ISS

levansucrase activity (molecular function, GO:0050053)
- sacB (Levansucrase): enables, ISS

peptidase activity (molecular function, GO:0008233)
- D2D3C3 (Bacillopeptidase): enables, IDA PMID:21617349

protein binding (molecular function, GO:0005515)
- apr: enables, IPI with UniProtKB:Q40059 PMID:15504027

serine-type endopeptidase activity (molecular function, GO:0004252)
- apr: enables, IDA PMID:12524032

site-specific DNA-methyltransferase (cytosine-N4-specific) activity (molecular function, GO:0015667)
- bamHIM (Type II methyltransferase M.BamHI): enables, EXP PMID:1901989

type II site-specific deoxyribonuclease activity (molecular function, GO:0009036)
- bamHIR (Type II restriction enzyme BamHI): enables, EXP PMID:834250; enables, EXP PMID:1177312

extracellular region (cellular component, GO:0005576)
- P00692: located in, EXP PMID:2830166
- sacB: located in, ISS
